microRNA set: TMED9
Species: Homo sapiens
Database: miEAA, NPInter mature

microRNAs (71):
- hsa-miR-15b-3p
- hsa-miR-29c-3p
- hsa-miR-653-5p
- hsa-miR-107
- hsa-miR-3194-5p
- hsa-miR-1252-5p
- hsa-miR-29a-3p
- hsa-miR-623
- hsa-miR-1226-3p
- hsa-miR-503-5p
- hsa-miR-203a-3p
- hsa-miR-583
- hsa-miR-122-3p
- hsa-miR-4277
- hsa-miR-497-3p
- hsa-miR-1205
- hsa-miR-646
- hsa-miR-499a-3p
- hsa-miR-29b-2-5p
- hsa-miR-548d-3p
- hsa-miR-548b-3p
- hsa-miR-708-3p
- hsa-miR-616-3p
- hsa-miR-548c-3p
- hsa-miR-448
- hsa-miR-619-3p
- hsa-miR-217-5p
- hsa-miR-195-3p
- hsa-miR-1178-3p
- hsa-miR-153-3p
- hsa-miR-548i
- hsa-miR-4323
- hsa-miR-20a-3p
- hsa-miR-888-3p
- hsa-miR-505-3p
- hsa-miR-15a-3p
- hsa-miR-515-3p
- hsa-miR-324-3p
- hsa-miR-7153-5p
- hsa-miR-548q
- hsa-miR-125a-3p
- hsa-miR-802
- hsa-miR-146b-3p
- hsa-miR-1251-5p
- hsa-miR-146a-3p
- hsa-miR-146b-5p
- hsa-miR-340-3p
- hsa-miR-4253
- hsa-miR-130b-3p
- hsa-miR-3120-3p
- hsa-miR-548h-5p
- hsa-miR-511-5p
- hsa-miR-1911-3p
- hsa-miR-4304
- hsa-miR-766-3p
- hsa-miR-4309
- hsa-miR-1289
- hsa-miR-103a-2-5p
- hsa-miR-16-1-3p
- hsa-miR-3165
- hsa-miR-3065-3p
- hsa-miR-545-3p
- hsa-miR-3198
- hsa-miR-198
- hsa-miR-106b-3p
- hsa-miR-374b-3p
- hsa-miR-548j-5p
- hsa-miR-544a
- hsa-miR-548w
- hsa-miR-18a-3p
- hsa-miR-424-3p
